GO term: maternal process involved in female pregnancy
Species: Canis lupus familiaris
Database: Gene Ontology annotations
Description: A reproductive process occurring in the mother that allows an embryo or fetus to develop within it.
Identifier: GO:0060135
Parent terms: is a multicellular organismal reproductive process; part of female pregnancy
Child terms with annotated genes: maternal placenta development (6)
Aspect: biological process
Evidence codes: IEA electronic annotation

Genes annotated directly (1):
- HAVCR2 (hepatitis A virus cellular receptor 2): involved in, IEA

Further genes annotated to more specific terms (6):
- TPPP3 (tubulin polymerization promoting protein family member 3)
- NDRG3 (NDRG family member 3)
- GHRL (ghrelin and obestatin prepropeptide)
- VDR (vitamin D receptor)
- CYP27B1 (cytochrome P450 family 27 subfamily B member 1)
- DCAF13 (DDB1 and CUL4 associated factor 13)
